Organism: Rattus norvegicus
Source: Rat Genome Database Pathway Ontology annotations
Evidence codes: ISO sequence orthology

Genes annotated directly: ISO from SMPDB (24):
- Ak3 (adenylate kinase 3)
- Dctd (dCMP deaminase)
- Tyms (thymidylate synthetase)
- Ctps1 (CTP synthase 1)
- Cda (cytidine deaminase)
- Dut (deoxyuridine triphosphatase)
- Cad (carbamoyl-phosphate synthetase 2, aspartate transcarbamylase, and dihydroorotase)
- Rrm2b (ribonucleotide reductase regulatory TP53 inducible subunit M2B)
- Cant1 (calcium activated nucleotidase 1)
- Uckl1 (uridine-cytidine kinase 1-like 1)
- Upb1 (beta-ureidopropionase 1)
- Nt5c2 (5'-nucleotidase, cytosolic II)
- Dpys (dihydropyrimidinase)
- Nme6 (NME/NM23 nucleoside diphosphate kinase 6)
- Tymp (thymidine phosphorylase)
- Tk1 (thymidine kinase 1)
- Gda (guanine deaminase)
- Umps (uridine monophosphate synthetase)
- Dhodh (dihydroorotate dehydrogenase)
- Cmpk2 (cytidine/uridine monophosphate kinase 2)
- Upp2 (uridine phosphorylase 2)
- Itpa (inosine triphosphatase)
- Rrm2 (ribonucleotide reductase regulatory subunit M2)
- Dpyd (dihydropyrimidine dehydrogenase)

Pathway: mitochondrial neurogastrointestinal encephalopathy syndrome pathway
A severe autosomal recessive disorder due to defects in the p53-inducible ribonucleotide reductase RRM2B.
Identifier: PW:0002365
Parent terms: is a mitochondrial encephalomyopathy pathway; is a intestinal disease pathway
